Organism: Mus musculus (genes given as human orthologs)
Source: Harmonizome dataset MPO Gene-Phenotype Associations
Set type: phenotype
Association: gene-phenotype associations from phenotyping studies of knockout mice
Measurement: association by various assays depending on phenotype

Genes (17):
COPS6, CTDNEP1, EEF1E1, FGFR1, FGL2, GNE, ILK, KMT2B, LIG3, MED1, MYL1, PDCD10, RGS4, SLC34A2, SMAD4, STIM1, TNNT2

Gene set: partial embryonic lethality between somite formation and embryo turning
the appearance of lower than Mendelian ratios of organisms of a given genotype due to death of some, but not all of the organisms between somite formation and the initiation of embryo turning (Mus: E8 to less than E9) (Mammalian Phenotype Ontology, MP_0011107)
Link: http://www.informatics.jax.org/searches/Phat.cgi?id=MP:0011107
